Gene list: GPI anchor metabolic process (GO:0006505)
Species: Drosophila melanogaster
Database: FlyEnrichr library GO Biological Process 2018
Set type: genes annotated to a Gene Ontology biological process

Genes (32):
CG13978, CG15880, CG4907, CG5342, CG6790, CG7990, Dpm1, Dpm2, Dpm3, GAA1, Mppe, Notum, PGAP1, PGAP2, PGAP3, PGAP5, PIG-A, PIG-B, PIG-C, PIG-G, PIG-H, PIG-L, PIG-N, PIG-O, PIG-P,
PIG-Q, PIG-S, PIG-U, PIG-V, PIG-Wa, PIG-Wb, PIG-Z
